Bed nuclei of the stria terminalis, posterior division, principal nucleus
Mus musculus (genes given as human orthologs), Harmonizome dataset Allen Brain Atlas Adult Mouse Brain Tissue Gene Expression Profiles

Set type: tissue
Association: gene-tissue associations by differential expression of gene across tissues
Measurement: gene expression by in situ hybridization

High expression (504):
LOC101929327, VAMP2, HNRNPH3, SH3GL3, TMEM215, USF3, APOBEC4, ZC3H12D, UGT2B17, CRLS1, ESR2, SYT6, EXOSC6, UPK3BL1, POLR3B, ZHX3, GRIK1, DSG4, GREB1, RPS6KA2, RNPEP, MRPL41, PEX7, PPAN, TRO,
ZNF667, GPX6, SCN5A, XPR1, RCN1, PNOC, FREY1, SPATA19, TNFSF13, MSLN, SEC61A2, FAM221B, POLL, RBM12, SLC43A3, DOCK2, RAD9B, CRHR2, IL36R, TEX56P, MIEF2, NADSYN1, ECEL1, OR4K5, AUNIP,
MMP12, PIERCE2, CCNA2, MEFV, MOXD1, CD209, SNX31, ITGB3, FCAMR, DICER1, ZMYM6, CASD1, SPG21, IKZF2, PTCHD3, UCN3, EBF2, RBBP9, CTPS1, CA13, LRRC20, PDGFRA, IL18RAP, PLCD3, ZNF655,
GALNT5, SESN2, GPR22, NPL, XRRA1, PGRMC1, P2RY1, IGSF5, CRIM1, BHLHE23, HDGFL3, KLHL21, PCDH18, AR, DOCK10, RBM27, PHC3, MYO1A, MAGOHB, SH3PXD2A, RERG, ANKRD1, DRAXIN, EED, LOC728637,
MFSD2A, GART, ANKUB1, LRP2, TIAL1, OR5I1, FGF17, SLC45A2, PDILT, DSCAM, ANKRD45, PAX1, SLC12A1, CST5, SGCG, SPATA22, HSBP1, NT5C, CEACAM20, PCDH8, MSRB3, A1BG, CHUK, SELENBP1, MSL3,
TTC21A, ATXN7L3B, ADGRG1, CES3, MAP3K1, IL36A, PRRC2C, OSCP1, ZMYM5, GUCY2D, GNAI2, ALK, HAP1, MB, BPI, MORN1, FGFRL1, TAF1A, CSGALNACT1, CEP152, LENG9, PPP1R3A, ADCY6, TCF3, CD53,
CA9, CDH4, ESR1, PHKA1, TRPC4, AQP8, ARVCF, REV3L, PHF5A, RGS20, TMEFF2, RRM2, BRME1, SRSF1, RXFP3, TAC3, COP1, NUP205, TAF15, RNF133, ADH5, AQP2, GDPD2, ERGIC2, GABRG1,
CEP170, KLHDC8B, CTC1, MED28, GPC3, EEIG1, ITGAM, ERBB4, TBPL2, TMEM256, FYB2, TLR9, EEF1B2, BUB1B, PROM1, FMO5, INTS14, SACK1B, DOP1A, EBNA1BP2, CFAP126, NPB, DBR1, NAA50, CLK1,
PDZRN4, ANKRD27, B3GNT1, GABRB1, RPS23, SLIRP, CCL25, PLD3, FAM110A, CHKA, CAPN7, PRLR, RAB23, CSPG4, PUS7, CASP6, SLC40A1, PTPDC1, TMEM258, MRPL36, PLAGL1, CAPS2, TIFA, BRDT, MARCHF7,
FNDC9, DOCK6, CERS5, GRK5, IFT74, ESYT3, TICAM1, GPR17, CPNE3, CPSF4, RGS17, SEC31B, JMY, WDCP, NAGS, DNAH1, SCML4, CPT1B, LOXL2, SLC30A5, GPR101, COQ8B, TSGA13, MED16, LY6H,
LHFPL4, SYTL4, AP4M1, RGS2, KAT7, INPP4B, BANF2, MINDY4, SESN3, OR51A7, PIGS, TMED1, SLC32A1, BAHCC1, ZNF287, FBXL13, RNASET2, GALNT16, SHC2, LGSN, CNGA1, CDC14A, RTL5, TMPRSS7, MTHFD2L,
N4BP2, GLT6D1, LOC728392, NEU3, MRGPRD, TSKU, UNC5D, NIPAL3, MAGEL2, CD300LG, TDRD6, NR2E1, GAD2, ERICH6, GOT1L1, S1PR3, XPO1, ZNF25, CCND2, RPS3, PLA2G3, RPAP1, PHF13, ALG10, AWAT2,
ALG6, KISS1R, KDM6B, SOX4, SGSM1, RIC8B, OIT3, MUSK, CIRBP, LIN52, PJVK, ZFP92, HNRNPH1, IGFALS, TMEM86A, PHC1, SEMA4D, HOXA10, IQCE, MEST, NENF, AVP, ZNF250, FAM120C, WDR6,
SBF2, NKAPD1, FBXL8, PLEKHA3, TMEM200A, NANOS3, GLI3, SH3BGRL, CRELD1, DDAH1, DCP1B, GGA1, ZMYM3, PTPN5, AOPEP, PDYN, ANTXRL, CCNB3, SLC9A3, PLA2G4F, WHRN, LRRC46, C4orf46, GLG1, EZR,
S100A13, DNAH12, ZFYVE21, TMEM179, FSTL5, NPHP1, U2SURP, STK26, TEX22, ABCD1, CRH, NRP2, PTBP1, SPTBN1, FBXL18, DBN1, SYT10, TXNDC2, PCDH17, OCRL, TRPM5, PAXX, CLDN18, SIM2, ALOX15,
LONRF3, TWF1, HES5, RSPO1, C16orf54, THBS3, ZDBF2, PNMA3, DYNLT2B, SRSF7, AGER, PNISR, ZSCAN20, CRB1, FANCL, WNT16, C5orf34, METTL2A, SPCS2, ASCL1, GTF2H3, C1QA, ST7, SLC15A4, SOFU1,
HENMT1, MRPL38, SNAPC2, DNAH2, SPEF2, TRIAP1, CROCC, CCDC6, CADM1, RPL17, GPX1, CSRNP3, P2RY2, RBM12B, SLC8B1, EDN1, CHRNG, NGB, LUC7L3, CEBPA, ZNF689, CYP17A1, CFAP90, CENPH, NKG7,
SLC30A1, CMIP, RBM5, FKBP10, MAK, OTOF, NOXA1, NUPR2, TP53BP1, PYY, MST1, GPRC6A, CNTNAP2, YLPM1, PDS5B, AIDA, PRKACB, SETX, RYBP, NFKB1, KMT2B, POSTN, ANAPC5, SMG7, COLEC11,
FAM111A, EFNA5, CDC42EP3, MARVELD2, DXO, RBBP6, TRIM55, USP11, NLGN2, NEO1, CAMK2D, OXT, GPR83, ZCCHC12, TBC1D10C, IRF8, GNA14, BRD1, ALDH1B1, CTTNBP2NL, ZNRF1, LOC100506944, PRF1, NMUR2, ADGRB3,
RARRES2, MAMSTR, PIANP, CENPM, SARAF, NEDD9, SYS1, NRP1, CFAP95, CADPS2, HSD17B6, DDX52, TTLL9, REG4, C6orf118, DZIP1L, NFRKB, ZBTB34, CSMD3, FOXS1, CALCR, PRDM1, TRRAP, ENKUR, RALGDS,
GAD1, KIDINS220, GAP43, BORCS7

Low expression (432):
CD177, KCNU1, UTP14A, BMP5, SLC25A46, TMEM221, CPN2, SWSAP1, KRT73, C17orf67, FBXO40, OR13D1, TRAF3IP3, ABHD16B, BLZF1, COQ6, CLRN1, CLEC12B, LRRIQ3, CAD, GK5, TRDN, NINL, NAA20, HSPB6,
PCDHB16, FAM234A, B3GALNT2, RHOH, ALG1, PIGC, DDX59, LRRC14B, YTHDF1, TSC22D2, STK3, GNPTAB, PACSIN3, OR1J1, SCNN1B, MROH6, LRMDA, FOXO4, APLNR, PGGT1B, USP51, SCFD2, NUP54, NLRP10, SLC35F6,
SLC30A3, LPAR3, OR10S1, KDM2B, LMAN2, PIGG, ZNF382, PTPN20, G6PC2, TTBK1, HYAL2, TADA1, SLC22A16, SLC25A5, ZNF175, SLC10A6, ZFAND4, COX10, ADAM2, SUCNR1, LRIT1, EML4, GPR119, C12orf42, CYP39A1,
CMTM3, AKT1S1, CLN8, UGT2B10, ZNF471, HOXC4, ARRDC2, PLA2G4B, PINX1, KIAA0825, MZB1, TMEM87A, ARHGEF37, RUSC2, GALE, CRTAM, LRRN4CL, GPR18, AMBN, HERPUD2, AMDHD1, BRCC3, TSEN54, ZFP69, CYP27B1,
H2BC7, RAB2B, HEBP2, C2orf76, ARMCX3, VNN1, GLE1, RAB32, CPEB1, NFIB, MREG, ADAM18, ZNF691, ACOT9, MINDY3, ARSA, KANK4, KLC2, WASHC5, GAB3, BBOF1, MANBA, MAD2L1BP, SCN1B, METTL15,
SLC38A9, RASL11B, ST3GAL3, OSR1, AZIN2, PAN2, ZYX, THAP1, SLCO4A1, ASB12, ZNF174, RIGI, ABCA6, TBC1D2B, EMILIN2, RTN4RL2, FAM162B, C18orf54, RARA, HOXD12, SCGB3A1, MLXIPL, MRPL32, NOD2, EHMT2,
ACTL7A, PRSS38, TOMM40L, BCDIN3D, DAB2IP, TMEM139, GPHB5, RPA2, MRPL11, IDI1, NAA60, MIDEAS, SLU7, BCHE, ENDOV, SMCR8, TRMT9B, DCAF4, EMC9, GAL3ST4, ST8SIA5, ABHD6, SOCS4, TMEM184C, PLA2G2D,
SELENOT, ANKRD12, APLF, MCC, NTNG2, NLRP2, TEDC2, KLHL42, ABCB6, HMOX2, CLYBL, TNK1, C1GALT1, CISD1, MELTF, SEC23A, SIGLEC9, SNUPN, ABCD4, POLRMT, ZBP1, GCGR, SI, FOXI1, ABRAXAS1,
LOC102723903, TMTC3, PTGIS, CD164L2, VMO1, ANXA1, KGD4, SHMT2, DHPS, NFKBIE, OR51S1, FMR1, IRF9, SLC25A41, FRRS1, TAS2R39, MARCHF2, GJA8, NFATC4, DPT, SELENOV, EIF2B4, PDE6C, LRRCC1, CRLF1,
MRPS25, TMEM135, FILIP1L, DGKZ, TMEM225, IMPA2, PPM1B, KPNA1, SPATA2, TMEM217, PPM1K, TRIM29, OSGEPL1, CLDN10, SNPH, TEX28, SSU72, SLC20A1, MEP1A, PRKCI, FIGNL1, C5AR1, COX11, SDHAF3, TIPRL,
SPRED2, CSTF1, STARD13, BRSK2, PPM1L, PGF, UEVLD, AOC2, SLC43A1, CEP57, OTUB2, VMP1, DUOXA2, DNAJC1, VPS18, MED22, GLRX, ABCA5, AZIN1, PIP5K1C, SCRT1, TMPRSS11F, CXCL17, PDZK1IP1, TRAM2,
BEST2, IL11RA, MTF1, DCAF17, POLH, TMPRSS6, HARS1, LIF, STK35, LRIG2, SNAP23, SPTA1, DEPDC1, INVS, LYSET, ZNF438, POLR1B, PTK7, FBXL15, NKAP, STAT1, APBA1, B3GALT4, DDX20, MOCOS,
ARL14, MIPOL1, HSCB, NR1H2, KCNN4, GPN2, SZT2, BCAT2, CCNH, DRG2, ERCC6L2, WDFY2, NOP53, OTC, SOX21, SLC6A14, KIF13B, LOC100129361, ATP6V1G1, DDX56, SPATA20, ZG16, SPON2, CASP14, KRT25,
MCM9, USP49, MRPL18, GPCPD1, LRRC8B, SAMD15, MAPK13, SAA1, COX6B1, FHL2, SLC35C1, COQ9, LRRC57, RIPOR3, TMEM60, LAS1L, TGFBRAP1, TARM1, PSMB3, CHRNA5, JAGN1, USP16, GHITM, PLIN5, TAS1R2,
LNX2, SSTR3, MAFG, LTB, TNFSF13B, RNASEH2B, TXNDC15, COG6, ZCCHC4, SOX15, ZBTB42, CXCL16, FASLG, RBM41, ENO1, MEP1B, ANKRD49, TMPRSS5, MRPS24, LACTB, GPR183, E2F4, NIPBL, GNAZ, TIRAP,
DNASE1L1, IP6K3, PELI3, MFSD6, PAM16, AIRE, FAM78A, FDXACB1, ZNF367, KLB, HECTD1, RNF19B, NKIRAS1, CDK16, SLC26A6, CHCHD1, HAS1, KLHL27, DAPK3, BCL2L12, PCDHA12, CHCHD5, CCN5, P3H1, EFR3A,
MYOM2, SNF8, OR6B1, GEMIN4, VTI1A, BRICD5, IRF2, YEATS4, RBM39, OTUD4, SIAH3, MEOX1, FAM110D, MUCL3, SPATA4, ZBTB26, GATAD2A, GTPBP3, PDIA5, SORT1, ROR1, MFSD6L, RIBC1, NR1I3, CXCR2,
BFAR, DCAF5, LY6G5C, OOSP2, NKPD1, TICAM2, SNX12
